Gene list: abnormal basal ganglion morphology
Species: Mus musculus (genes given as human orthologs)
Database: Harmonizome dataset MPO Gene-Phenotype Associations
Description: any structural anomaly of any of a group of nuclei associated with the ability to carry out willed movements, including the caudate, putamen, nucleus accumbens, globus pallidus, substantia nigra, and subthalamic nucleus (Mammalian Phenotype Ontology, MP_0006007)
Link: http://www.informatics.jax.org/searches/Phat.cgi?id=MP:0006007
Set type: phenotype
Association: gene-phenotype associations from phenotyping studies of knockout mice
Measurement: association by various assays depending on phenotype

Genes (69):
ADH7 ARL6 ARX BBS1 BBS2 BBS4 BDNF CASP6 CD81 CDK5R1 CELSR3 CLN3 CLOCK CTNNB1 DLG4 DLGAP3 DRD1 EBF1 ESR2 FOXC1 FOXG1 FUZ FZD3 GBA1 GPR37
GPR6 GSX2 HIPK2 HSF1 HTRA2 HTT HYOU1 ID4 IL6 KCNJ6 LHX2 LHX8 LIG4 LLGL1 LYNX1 MAN2B1 MANBA MKKS NR4A2 OCLN PFN2 PITX3 PLXNB2 PPARGC1A PRKN
QKI RFX4 RXRG SHANK3 SLITRK5 SOX1 SPP1 TMEM67 TOR1A TUBB2B TUBB3 VANGL2 VPS13A WASF1 XRCC6 ZDHHC13 ZDHHC17 ZIC3 ZIC5
